PMC7231083 F3
Homo sapiens, Enrichr library PFOCR Pathways 2023

Study: PMC7231083
Set type: genes read from a pathway figure of a published paper
Resource: https://pfocr.wikipathways.org/

Genes (11):
IRF3 MAVS MYD88 SARS1 STAT2 TIRAP TLR3 TLR4 TLR7 TLR8 TYK2
